Transcription factor: Tcfl5 (transcription factor-like 5 (basic helix-loop-helix))
Species: Mus musculus
Database: TFLink, small- and large-scale evidence

Targets (1):
Tcfl5
